Organism: Homo sapiens
Source: ChEA3 tissue library, prostate
Content: genes co-expressed with the factor in samples of this tissue

Co-expressed genes (300):
KCNJ6, MYLK3, MROH7, TNR, PCSK5, HLA-V, SEPTIN7P2, ZNF585B, KCNJ5, IGHVII-30-43, SLC9A4, RP11-536C10.3, GADL1, PARP15, STK33, SLC14A2, KLRD1, RILPL2, FLRT2, BTBD19, ZC3H11D, CSTPP1, PPIAL4G, ARL10, RP1-76C18.1,
RP11-814E24.1, KCNK6, AL023806.1, PGM5P2, FAM228B, KCNE4, RP11-402K9.1, KYNU, WTIP, PEAK1, KRT26, ZNF519, SHISA9, ALG11, SLC35E3, MAB21L3, CCDC122, ZNF471, CYB5R4, ACOT11, RP1L1, ADAMTSL3, MYORG, GABRA2, ANKLE1,
INO80C, CDH8, TOGARAM2, CCDC90B, FGF13, SCART1, C4BPB, RPS6KA5, CACNA1A, TMEM182, ABCC9, ATP10B, KIAA2012, RP11-47I22.4, HHLA1, MTO1, LINC02898, PCDHA4, SLFN12L, ZNF445, MTRFR, RP5-1000K24.2, CCDC125, ZNF793, CAPS2,
BORCS8, ERVW-1, DCDC1, TPH2, SPN, INTU, CHST12, ACBD7, AKR1B15, PPP2R2B, RP11-153M7.3, ZNF670-ZNF695, FAM241A, KIR3DX1, AC008072.1, TTC7B, ABHD12B, EPPIN, SLC27A5, ORC4, ASB3, AC079753.4, HERC2P8, ZNF19, ATXN3,
AC073065.3, ADGRF2P, RP11-307A17.2, ZSCAN30, CLN5, MCF2L2, TMEM45A, TCAF2, RP11-10O17.1, OLA1P3, L2HGDH, RDH16, CYB5R5, SRD5A1, CSMD3, HERC2P5, GNRHR2, RBMS3, AC009299.4, TMEM212, CRYBB2P1, HTRA4, CACNG8, FSIP2, NLRP12,
C15orf40, KIAA1328, CLN3, HYKK, SULT1B1, CATSPERG, KCNV1, RPAP2, PPP5D1P, GSG1, WHAMMP3, FCAR, MGAT4C, AP1M1, GLIPR1L2, RP11-574M7.1, MIPOL1, LRRC57, MYO15A, EYS, DPY19L2P2, C12orf76, NME7, CCDC30, SHROOM4,
ATP9B, CA5A, APOL4, NIBAN3, FBXO15, HELB, SHANK1, WDPCP, GTF2IRD2, C4orf36, RNFT2, ADAM32, RP11-749H20.3, EPB41L4A, KLHL33, CYP3A5, RP11-455G16.1, ZNF200, METTL21A, NOPCHAP1, GOLGA8R, MED9, PRKCB, HINFP, C2CD3,
TBC1D8B, KPNA5, CMSS1, HTN3, RP11-308D16.2, SSTR2, REL, NECTIN4-AS1, ALPK1, FAM221A, FRK, TAF8, ARHGAP22, ABCA9, CTC-281F24.3, HLA-L, C5AR2, XKR9, ASTN2, SFI1, SLC22A20P, GYG2P1, CDKL5, SMG1P7, KLF8,
SPTLC3, PDE6A, OPHN1, ROCK1P1, XKR4, HTN1, SHC4, ZBTB8B, ACKR2, NTRK3, RABGAP1L, ACSM2A, ZNF713, USP6, ODF2L, SPACA6, AL691477.1, KIF6, PARP11, CCDC169, LRMDA, TEX9, PCYT1B, SLC7A14, UNC80,
BEST3, MOSPD2, TAC4, LAIR1, C5AR1, FCRL5, SSBP2, SCD5, ZNF665, CNKSR3, TCTN1, ZNF470, GABPB2, BLOC1S6, NADSYN1, B4GALNT2, TSPAN10, TLCD2, RASEF, ADGRE2, RAD51D, ANKS4B, ABCC13, MAGI2, DDHD1,
ZNF562, CEP112, ZNF383, CFAP221, CCDC144A, KLHL6, CTD-3006G17.2, MCFD2, TRIM73, BCAS3, GPR82, AP000347.2, SPP2, OPA3, VWA3B, TFPI, ZNF333, USP17L20, PLA2G4C, RP11-452D2.2, RP11-526A4.1, PABIR3, ZNF26, SCLY, RP11-638L3.4,
PLCXD3, CACNB4, HLA-DQA1, C8orf34, GOLGA8J, PLEKHA5, ZNF850, ZNF347, REV3L, LRRTM4, CHRNA7, ZNF554, GZMB, ITK, CD226, SLC37A2, GSDMB, NEDD4, FCN1, RBM28, SPEF2, CFAP97D1, AC007326.1, AC110926.4, GSTO2

Transcription factor: POU2AF1 (POU class 2 homeobox associating factor 1)
